# manganese ion binding

Organism: Gallus gallus
Source: Gene Ontology annotations
Aspect: molecular function
Evidence codes: IBA biological aspect of ancestor; IEA electronic annotation; ISS sequence or structural similarity

Binding to a manganese ion (Mn).

Genes annotated directly (8):
- ME1 (malic enzyme 1): enables, IEA; ISS
- MPPE1 (metallophosphoesterase 1): enables, ISS
- LARGE1 (LARGE xylosyl- and glucuronyltransferase 1): enables, IEA; ISS
- DYRK2 (dual specificity tyrosine phosphorylation regulated kinase 2): enables, ISS
- PCK1 (phosphoenolpyruvate carboxykinase 1): enables, IBA; IEA
- SOD2 (superoxide dismutase 2, mitochondrial): enables, IBA; IEA
- TDP2 (tyrosyl-DNA phosphodiesterase 2): enables, ISS
- PRIMPOL (primase and DNA directed polymerase): enables, ISS; IEA

Genes annotated directly: enables, IEA (33):
PPM1B PEPD B4GALT1 XPNPEP3 XXYLT1 ABL1 EXD2 PIM1 ABL2 POMGNT1 FAM20C XPNPEP1 DCP2 A0A8V0XVJ6 PPM1A XYLT2 MGAT2 SMG6 LAP3 B4GALT7 A0A8V1A9M9 MGAT5B GALNT3 WRN GALNT2
MTPAP MRE11 PPM1K TSSK3 PPEF1 NPEPL1 NUDT7 PPEF2

Genes annotated directly: enables, IBA (4):
ADPRM ARG2 FEN1 PCK2

Identifier: GO:0030145
Synonyms: manganese binding; Mn binding
Parent terms: is a transition metal ion binding
